GO term: regulation of postsynaptic membrane neurotransmitter receptor levels
Species: Rattus norvegicus
Database: Gene Ontology annotations
Description: Any process that regulates the the local concentration of neurotransmitter receptor at the postsynaptic membrane.
Identifier: GO:0099072
Parent terms: is a regulation of biological quality
Child terms with annotated genes: postsynaptic neurotransmitter receptor internalization (12); exocytic insertion of neurotransmitter receptor to postsynaptic membrane (7); neurotransmitter receptor transport to postsynaptic membrane (22); postsynaptic neurotransmitter receptor diffusion trapping (8); neurotransmitter receptor localization to postsynaptic specialization membrane (27)
Aspect: biological process
Evidence codes: EXP inferred from experiment; IBA biological aspect of ancestor; IDA direct assay; IEA electronic annotation; IEP expression pattern; IMP mutant phenotype; ISO sequence orthology

Genes annotated directly (21):
- Zdhhc5 (zDHHC palmitoyltransferase 5): involved in, IDA (occurs in glutamatergic synapse; occurs in hippocampal formation) PMID:26334723; IMP (occurs in glutamatergic synapse; occurs in hippocampal formation) PMID:26334723
- Frrs1l (ferric-chelate reductase 1-like): involved in, IDA (occurs in hippocampal formation) PMID:28675162; IMP (occurs in hippocampal formation) PMID:28675162; IBA
- Igsf11 (immunoglobulin superfamily, member 11): involved in, IDA (occurs in glutamatergic synapse; occurs in hippocampal formation) PMID:26595655; IMP (occurs in glutamatergic synapse; occurs in hippocampal formation) PMID:26595655
- Ralbp1 (ralA binding protein 1): involved in, EXP (occurs in Schaffer collateral - CA1 synapse) PMID:19823667; EXP (occurs in hippocampal formation) PMID:19823667; IDA (occurs in Schaffer collateral - CA1 synapse) PMID:19823667; IDA (occurs in hippocampal formation) PMID:19823667; 2 more
- Drd4 (dopamine receptor D4): involved in, EXP (occurs in glutamatergic synapse; occurs in neocortex) PMID:14586014; IDA (occurs in glutamatergic synapse; occurs in neocortex) PMID:14586014; IEP (occurs in glutamatergic synapse; occurs in neocortex) PMID:14586014
- Nsg2 (neuronal vesicle trafficking associated 2): involved in, IBA; ISO
- Inpp4a (inositol polyphosphate-4-phosphatase type I A): involved in, IBA; ISO
- Ppfia1 (PPFI scaffold protein A1): involved in, IDA (occurs in Schaffer collateral - CA1 synapse) PMID:11931740; IDA (occurs in hippocampal formation) PMID:11931740; IMP (occurs in Schaffer collateral - CA1 synapse) PMID:11931740; IMP (occurs in hippocampal formation) PMID:11931740
- Shroom4 (shroom family member 4): involved in, IDA PMID:28262662; IMP PMID:28262662
- Clptm1 (CLPTM1 regulator of GABA type A receptor forward trafficking): involved in, IDA (occurs in GABA-ergic synapse; occurs in hippocampal formation) PMID:29395912; IMP (occurs in GABA-ergic synapse; occurs in hippocampal formation) PMID:29395912
- Stx12 (syntaxin 12): involved in, IDA (occurs in hippocampal formation) PMID:15448273; IMP (occurs in hippocampal formation) PMID:15448273
- Agap3 (ArfGAP with GTPase domain, ankyrin repeat and PH domain 3): involved in, IDA (occurs in glutamatergic synapse; occurs in cerebral cortex) PMID:23904596; IMP (occurs in glutamatergic synapse; occurs in cerebral cortex) PMID:23904596
- Prkci (protein kinase C, iota): involved in, EXP (occurs in Schaffer collateral - CA1 synapse) PMID:23511975; EXP (occurs in glutamatergic synapse; occurs in hippocampal formation) PMID:23511975; IDA (occurs in Schaffer collateral - CA1 synapse) PMID:23511975; IDA (occurs in glutamatergic synapse; occurs in hippocampal formation) PMID:23511975; 4 more
- Drd5 (dopamine receptor D5): involved in, EXP (occurs in glutamatergic synapse; occurs in ventral tegmental area) PMID:16914681; IDA (occurs in glutamatergic synapse; occurs in ventral tegmental area) PMID:16914681; IEP (occurs in glutamatergic synapse; occurs in ventral tegmental area) PMID:16914681
- Pdlim4 (PDZ and LIM domain 4): involved in, IDA (occurs in glutamatergic synapse; occurs in hippocampal formation) PMID:15456832; IMP (occurs in glutamatergic synapse; occurs in hippocampal formation) PMID:15456832
- Hsp90aa1 (heat shock protein 90 alpha family class A member 1): involved in, EXP (occurs in hippocampal formation) PMID:15152036; IDA (occurs in hippocampal formation) PMID:15152036
- Prkn (parkin RBR E3 ubiquitin protein ligase): involved in, IDA (occurs in glutamatergic synapse; occurs in hippocampal formation) PMID:25316086; IEP (occurs in glutamatergic synapse; occurs in hippocampal formation) PMID:25316086; IMP (occurs in glutamatergic synapse; occurs in hippocampal formation) PMID:25316086
- Camk2g (calcium/calmodulin-dependent protein kinase II gamma): involved in, IDA (occurs in glutamatergic synapse; occurs in hippocampal formation) PMID:35290589; IMP (occurs in glutamatergic synapse; occurs in hippocampal formation) PMID:35290589
- Ctnnd2 (catenin delta 2): involved in, IDA (occurs in glutamatergic synapse; occurs in hippocampal formation) PMID:17687028; IEP (occurs in glutamatergic synapse; occurs in hippocampal formation) PMID:17687028; IMP (occurs in glutamatergic synapse; occurs in hippocampal formation) PMID:17687028
- Dlg3 (discs large MAGUK scaffold protein 3): involved in, IBA; ISO
- Ywhae (tyrosine 3-monooxygenase/tryptophan 5-monooxygenase activation protein, epsilon): involved in, EXP (occurs in glutamatergic synapse; occurs in cerebellum) PMID:19477150; IDA (occurs in glutamatergic synapse; occurs in cerebellum) PMID:19477150

Genes annotated directly: involved in, IEA; ISO (8):
Atg5, Cacng2, Grid1, Grid2, Snx6, Sst, Stx4, Tfrc

Genes annotated directly: involved in, ISO (17):
Als2, Cacng8, Cntnap2, Cpt1c, Ctnnd1, Efnb2, Eps8, Erbin, Flot2, Grid2ip, Kif21b, Nrxn3, Porcn, Rap2a, Slc9a6, Snx27, Syt3

Genes annotated directly: involved in, IBA (5):
Dlg1 Dlg2 Caly Dlg4 Nsg1

Further genes annotated to more specific terms (55):
- Adam22 (ADAM metallopeptidase domain 22)
- Ap2b1 (adaptor related protein complex 2 subunit beta 1)
- Ap2m1 (adaptor related protein complex 2 subunit mu 1)
- Ap2s1 (adaptor related protein complex 2 subunit sigma 1)
- Ap3m1 (adaptor related protein complex 3 subunit mu 1)
- C1ql2 (complement C1q like 2)
- C1ql3 (complement C1q like 3)
- Cacng3 (calcium voltage-gated channel auxiliary subunit gamma 3)
- Cacng4 (calcium voltage-gated channel auxiliary subunit gamma 4)
- Cacng5 (calcium voltage-gated channel auxiliary subunit gamma 5)
- Cacng7 (calcium voltage-gated channel auxiliary subunit gamma 7)
- Clstn1 (calsyntenin 1)
- Cnih3 (cornichon family AMPA receptor auxiliary protein 3)
- Eps15 (epidermal growth factor receptor pathway substrate 15)
- Erbb2 (erb-b2 receptor tyrosine kinase 2)
- Erbb4 (erb-b2 receptor tyrosine kinase 4)
- Exoc4 (exocyst complex component 4)
- Git1 (GIT ArfGAP 1)
- Gnai1 (G protein subunit alpha i1)
- Gphn (gephyrin)
- Gpsm2 (G-protein signaling modulator 2)
- Grip1 (glutamate receptor interacting protein 1)
- Grip2 (glutamate receptor interacting protein 2)
- Lgi1 (leucine-rich, glioma inactivated 1)
- Lhfpl4 (LHFPL tetraspan subfamily member 4)
- Lrrc1 (leucine rich repeat containing 1)
- Lrrc7 (leucine rich repeat containing 7)
- Mapk10 (mitogen activated protein kinase 10)
- Mylk (myosin light chain kinase)
- Myo6 (myosin VI)
- Neto1 (neuropilin and tolloid like 1)
- Neto2 (neuropilin and tolloid like 2)
- Nptx1 (neuronal pentraxin 1)
- Nptx2 (neuronal pentraxin 2)
- Nptxr (neuronal pentraxin receptor)
- Olfm2 (olfactomedin 2)
- Rab11a (RAB11a, member RAS oncogene family)
- Rab11fip5 (RAB11 family interacting protein 5)
- Rab5a (RAB5A, member RAS oncogene family)
- Rab5al1 (Rab5a, member RAS oncogene family-like 1)
- Rab8a (RAB8A, member RAS oncogene family)
- Rapsn (receptor-associated protein of the synapse)
- Sacm1l (SAC1 like phosphatidylinositide phosphatase)
- Scrib (scribble planar cell polarity protein)
- Sh3glb2 (SH3 domain-containing GRB2-like endophilin B2)
- Shisa6 (shisa family member 6)
- Slc12a5 (solute carrier family 12 member 5)
- Snap23 (synaptosome associated protein 23)
- Snap47 (synaptosome associated protein 47)
- Stx3 (syntaxin 3)
- Tmub1 (transmembrane and ubiquitin-like domain containing 1)
- Vamp2 (vesicle-associated membrane protein 2)
- Vamp4 (vesicle-associated membrane protein 4)
- Vps35 (VPS35 retromer complex component)
- Vwc2 (von Willebrand factor C domain containing 2)
